PIF7 binding targets
Arabidopsis thaliana, Plant Cistrome DAP-seq (O'Malley et al. 2016)

Family: bHLH
Product: phytochrome-interacting factor7
GEO sample: GSM1925751
Assay: DAP-seq on native, methylated leaf genomic DNA
Peaks: 136
Target rule: peak summit from 1,000 bp upstream to 200 bp downstream of the gene start

Genes with a peak near their start (77):
AAH, ACR1, AT1G02350, AT1G02660, AT1G02670, AT1G11960, AT1G11970, AT1G12150, AT1G12160, AT1G20870, AT1G20875, AT1G23140, AT1G61780, AT1G61790, AT1G74448, AT1G74450, AT1G78990, AT2G01023, AT2G01755, AT2G13125, AT2G25460, AT2G27460, AT2G36885, AT2G44920, AT3G07250,
AT3G08636, AT3G08640, AT3G10415, AT3G14330, AT3G14340, AT3G15357, AT3G18760, AT3G22510, AT3G41979, AT3G58910, AT3G60690, AT4G00030, AT4G11730, AT4G14020, AT4G16155, AT4G24090, AT4G33467, AT4G34540, AT4G35850, AT4G36700, AT5G02580, AT5G11970, AT5G27760, AT5G36210, AT5G37340,
AT5G37350, AT5G65300, AT5G65380, ATECP31, ATOEP16-2, ATP3, BIM2, BTI3, CCT2, CIB1, CKX5, CLS, DGR2, ERF1-2, GSTU1, KIN2, MGP3, PEX14, PHS1, PHYB, RALFL2, RLP26, RR14, RSH3, SCPL49,
SD3, SPD1
